Organism: Mus musculus
Source: miEAA, GO Annotations indirect mature

microRNAs (13):
mmu-miR-1195 mmu-miR-1199-5p mmu-miR-139-5p mmu-miR-1896 mmu-miR-298-5p mmu-miR-3082-5p mmu-miR-3089-5p mmu-miR-5135 mmu-miR-693-3p mmu-miR-706 mmu-miR-709 mmu-miR-759 mmu-miR-804

microRNA set: acyl-coenzyme A diphosphatase activity (GO:0106399)
